GO term: glutamine synthetase activity
Species: Homo sapiens
Database: Gene Ontology annotations
Description: Catalysis of the reaction: ATP + L-glutamate + NH4+ = ADP + H+ + L-glutamine + phosphate.
Identifier: GO:0004356
Synonyms: glutamate-ammonia ligase activity
Parent terms: is a ammonia ligase activity
Aspect: molecular function
Evidence codes: EXP inferred from experiment; IBA biological aspect of ancestor; IDA direct assay; IEA electronic annotation

Genes annotated directly (1):
- GLUL (glutamate-ammonia ligase): enables, EXP PMID:16267323; IDA PMID:30158707; IDA PMID:36289327; IEA; 1 more

Shown not to apply (1):
- LGSN (lengsin, lens protein with glutamine synthetase domain): enables, IBA
